# RCC-AB

Organism: Homo sapiens
Source: Harmonizome dataset COSMIC Cell Line Gene Mutation Profiles
Set type: cell line
Association: gene-cell line associations by mutation of gene in cell line
Measurement: gene mutation by data aggregation

cell line derived from kidney (Catalogue of Somatic Mutations In Cancer)

Genes (275):
ABCB4, ABCC2, ACAD10, ACP5, ADAM28, ADAMDEC1, ADAMTS18, ADAP2, AGPAT2, AKAP12, ALDH9A1, ALKBH4, ANK1, AP3B1, ASIC3, ATAD2B, ATP11B, BAIAP2, BANK1, BATF, BCL2L12, BLMH, BMS1, CACNA1I, CALR3,
CCDC102A, CCDC144A, CCDC88B, CCNF, CCNT2, CD247, CDC50B, CDH24, CDHR2, CEACAM3, CENPF, CENPH, CFHR5, CFLAR, CNKSR3, CNST, CNTF, COL4A2, COQ6, CPB2, CPNE6, CRYAA, CSTF3, CYP11A1, CYP4F3,
DDX12P, DDX55, DIP2B, DMD, DMXL2, DNAH17, DNAH9, DNAJB1, DNAJC21, DOCK2, DSC2, DSG2, DST, EGFLAM, ELP1, ERICH6, EXOC4, EYA3, FAM135B, FAM47E, FARP1, FBXO47, FGD3, FLG, FLG2,
FLOT2, FRAS1, FREM1, FRG2C, FTH1P19, GEN1, GFI1, GIPR, GLIPR1L1, GOLGA8H, GON4L, GRB10, GUCY2F, GUF1, HCLS1, HEATR4, HEG1, HELZ2, HEPACAM, HIF1A, HIVEP1, HTT, IARS2, IFT140, IGSF10,
IRAG1, ITGA4, ITGAV, KAT7, KCNJ11, KCNK15, KCNQ3, KIAA1210, KIF1A, KIF20B, KIF4B, KLKB1, L2HGDH, LAPTM4B, LAT2, LBR, LILRA3, LONP2, LRFN5, LRWD1, LSS, MACO1, MAN2B1, MAP3K4, MARCHF1,
MCM2, MEFV, MEMO1P1, MIOX, MME, MMP1, MRPS10, MRPS14, MRPS28, MUC12, MUC17, MUC20, MUC3A, MUC3B, MUC4, MUC5AC, MUC5B, MUC6, MYCBP2, MYH2, MYH9, MYO1H, MYOM1, NAMPT, NBAS,
NBEA, NEK1, NF2, NFU1, NLRP8, NOTCH4, NR2F2, NSD3, NSUN2, NSUN7, OAT, OGFOD2, OR1L6, OR52I2, OR8K3, PARP3, PATL1, PCDHB10, PCDHB11, PCLO, PCMTD2, PDCD11, PFKFB2, PHF20, PIP4P1,
PKHD1, PLXNA1, POU6F2, PPM1A, PPP3CC, PRKDC, PROX1, PRRC2C, PSG2, PSPC1, PTCH1, PTPRB, PWP2, QPRT, RAB9A, RAPH1, RNF14, RPF1, RPL29P12, RPL7A, RRP9, RSF1, SACK1H, SAMD9, SBF2,
SCN2A, SENP1, SETD2, SFI1, SH3TC2, SHROOM3, SIGLEC8, SIRT7, SKIC2, SLC11A1, SLC25A32, SLC35E1, SLC3A1, SLC5A5, SLC9A8, SLCO4A1, SLFN5, SMARCAL1, SMG7, SP7, SPART, SPATA2L, SPDEF, STAR, STAT1,
STEAP4, SYNE3, SYT14, TAF1C, TANC2, TAP1, TARBP1, TAS2R31, TCHP, TET1, TEX14, TG, TIAM2, TLL1, TLR8, TMEM183A, TMEM200A, TMEM35A, TPP1, TRAF2, TRAPPC8, TRIO, TRIP6, TRPV4, TTBK1,
TTN, U2AF1L4, UBL7, UNC5B, VAV2, VEPH1, VSIG10L, VWCE, WDFY1, YAP1, YBX3, ZBTB24, ZBTB39, ZDHHC5, ZFYVE28, ZMIZ1, ZMYND15, ZNF333, ZNF395, ZNF407, ZNF408, ZNF679, ZNF804B, ZNF839, ZNF91
